Relations of Homo sapiens PAFAH1B3 in curated interaction databases, through Pathway Commons

PAFAH1B3 interacts with APEX1 (BioGRID) [PMID 28986522]; BRD4 (BioGRID) [PMID 35987950]; BRD7 (IntAct/BioGRID/HPRD) [PMID 16169070]; CCDC90B (IntAct/BioGRID/HPRD) [PMID 16169070]; CCNF (BioGRID) [PMID 33729478]; CHMP7 (IntAct/BioGRID/HPRD) [PMID 16189514, 31515488]; COLEC10 (HPRD) [PMID 16236267]; COPS5 (BioGRID) [PMID 31950832]; COPS6 (IntAct/BioGRID/HPRD) [PMID 16169070]; CRMP1 (IntAct/BioGRID/HPRD) [PMID 16169070]; CUL7 (BioGRID) [PMID 24711643]; DDX24 (IntAct/BioGRID/HPRD) [PMID 16169070]; DDX39A (BioGRID) [PMID 32393512]; DLD (IntAct/BioGRID) [PMID 29128334]; ECH1 (IntAct/BioGRID/HPRD) [PMID 16169070]; EEF1A1 (IntAct/BioGRID/HPRD) [PMID 16169070]; ERG28 (IntAct/BioGRID/HPRD) [PMID 16169070]; FXR1 (IntAct/BioGRID) [PMID 21653829]; GAPDH (IntAct/BioGRID/HPRD) [PMID 16169070]; GBP2 (IntAct/BioGRID/HPRD) [PMID 16169070]; GDF9 (IntAct/BioGRID/HPRD) [PMID 16169070]; HNRNPD (BioGRID) [PMID 22863883]; HSPH1 (BioGRID) [PMID 14733918]; IGSF21 (IntAct/BioGRID) [PMID 16169070]; IRF9 (HPRD) [PMID 16169070].
PAFAH1B3 interacts with ITGA4 (BioGRID) [PMID 22623428]; LDHA (BioGRID) [PMID 22863883]; LDHB (BioGRID) [PMID 22863883]; LNX1 (IntAct/BioGRID/HPRD) [PMID 16189514, 29892012, 32296183]; LRIF1 (BioGRID/HPRD) [PMID 16169070]; LRRK2 (IntAct) [PMID 31046837]; MAPT (IntAct) [PMID 35063084]; MED31 (IntAct/BioGRID/HPRD) [PMID 16169070]; MEI4 (IntAct/BioGRID) [PMID 32296183]; NIF3L1 (IntAct/BioGRID) [PMID 32296183]; NR2C2 (BioGRID) [PMID 30463901]; NTRK1 (BioGRID) [PMID 25921289]; PAFAH1B1 (IntAct/BioGRID/HPRD) [PMID 10727864, 19622634, 26186194, 28514442, 33961781]; PAFAH1B2 (IntAct/BioGRID/HPRD) [PMID 11522926, 16189514, 20360068, 22863883, 26496610, 32296183 and 1 more]; PARP1 (BioGRID) [PMID 35013556]; PICK1 (IntAct/BioGRID) [PMID 32296183]; PLEKHM1 (IntAct/BioGRID/HPRD) [PMID 16169070]; PRKN (BioGRID) [PMID 35256949, 35987950]; PRNP (IntAct/BioGRID) [PMID 29791485]; RBM48 (IntAct/BioGRID/HPRD) [PMID 16169070]; RIF1 (IntAct) [PMID 16169070]; RNF4 (BioGRID) [PMID 29180619]; RTRAF (BioGRID) [PMID 26344197]; SDCBP2 (IntAct/BioGRID/HPRD) [PMID 16189514, 31515488, 32296183]; SETDB1 (IntAct/BioGRID/HPRD) [PMID 16169070].
PAFAH1B3 interacts with SH2D3C (IntAct/BioGRID) [PMID 31980649]; SH3GL3 (IntAct/BioGRID) [PMID 31980649]; SLCO2B1 (HPRD) [PMID 16169070]; SUMO2 (IntAct) [PMID 16169070]; TERF1 (IntAct/BioGRID) [PMID 21044950]; TERF2IP (IntAct/BioGRID) [PMID 21044950]; TLE1 (IntAct/BioGRID/HPRD) [PMID 16169070]; TP53 (IntAct/BioGRID/HPRD) [PMID 16169070]; TRIM67 (BioGRID) [PMID 36215168]; TUBB2A (IntAct/BioGRID) [PMID 16169070]; UBE2O (IntAct) [PMID 19549727]; UNC119 (IntAct/BioGRID/HPRD) [PMID 16169070]; VARS1 (BioGRID) [PMID 26344197]; VCAM1 (IntAct/BioGRID) [PMID 19738201, 22623428]; XRCC6 (IntAct/BioGRID/HPRD) [PMID 16169070]; ZBTB16 (IntAct/BioGRID/HPRD) [PMID 16169070]; ZHX1 (IntAct/BioGRID) [PMID 16169070]; ZRANB1 (BioGRID) [PMID 35944360].